Gene set: LINC01697
Species: Homo sapiens
Database: Enrichr library lncHUB lncRNA Co-Expression
Set type: genes whose expression correlates most with the named gene across public RNA-seq samples
Resource: https://amp.pharm.mssm.edu/lnchub/

Genes (100):
- SLC3A1 (solute carrier family 3 member 1)
- SNX29 (sorting nexin 29)
- PKD2 (polycystin 2, transient receptor potential cation channel)
- SULT1C4 (sulfotransferase family 1C member 4)
- SLC17A1 (solute carrier family 17 member 1)
- TMEM140 (transmembrane protein 140)
- TNFSF12-TNFSF13 (TNFSF12-TNFSF13 readthrough)
- DYNC2LI1 (dynein cytoplasmic 2 light intermediate chain 1)
- SLC6A13 (solute carrier family 6 member 13)
- ACAD11 (acyl-CoA dehydrogenase family member 11)
- ALPK2 (alpha kinase 2)
- NAT8 (N-acetyltransferase 8 (putative))
- ENPEP (glutamyl aminopeptidase)
- GGT1 (gamma-glutamyltransferase 1)
- VCAM1 (vascular cell adhesion molecule 1)
- POU3F3 (POU class 3 homeobox 3)
- PDZK1 (PDZ domain containing 1)
- SLC16A4 (solute carrier family 16 member 4)
- CYREN (cell cycle regulator of NHEJ)
- TLR3 (toll like receptor 3)
- EPB41L4A (erythrocyte membrane protein band 4.1 like 4A)
- IMPA2 (inositol monophosphatase 2)
- CDH6 (cadherin 6)
- ARHGAP24 (Rho GTPase activating protein 24)
- NPHP3-ACAD11 (NPHP3-ACAD11 readthrough (NMD candidate))
- TCN2 (transcobalamin 2)
- ARHGEF28 (Rho guanine nucleotide exchange factor 28)
- SLC22A5 (solute carrier family 22 member 5)
- WDR91 (WD repeat domain 91)
- RHOBTB1 (Rho related BTB domain containing 1)
- ASPA (aspartoacylase)
- SLC37A4 (solute carrier family 37 member 4)
- RETREG1 (reticulophagy regulator 1)
- SLC16A12 (solute carrier family 16 member 12)
- SLC17A3 (solute carrier family 17 member 3)
- CNDP2 (carnosine dipeptidase 2)
- SLC28A1 (solute carrier family 28 member 1)
- SLC22A24 (solute carrier family 22 member 24)
- PTH2R (parathyroid hormone 2 receptor)
- FZD4 (frizzled class receptor 4)
- BBOX1 (gamma-butyrobetaine hydroxylase 1)
- FXYD2 (FXYD domain containing ion transport regulator 2)
- BLOC1S5 (biogenesis of lysosomal organelles complex 1 subunit 5)
- MYOM3 (myomesin 3)
- RBP5 (retinol binding protein 5)
- HAVCR1 (hepatitis A virus cellular receptor 1)
- FAM149A (family with sequence similarity 149 member A)
- LYG1 (lysozyme g1)
- SLC47A1 (solute carrier family 47 member 1)
- TINAG (tubulointerstitial nephritis antigen)
- PREPL (prolyl endopeptidase like)
- SLC22A11 (solute carrier family 22 member 11)
- SLITRK4 (SLIT and NTRK like family member 4)
- ACMSD (aminocarboxymuconate semialdehyde decarboxylase)
- ACSM2A (acyl-CoA synthetase medium chain family member 2A)
- CREB5 (cAMP responsive element binding protein 5)
- DAB2 (DAB adaptor protein 2)
- QRFPR (pyroglutamylated RFamide peptide receptor)
- KANSL1L (KAT8 regulatory NSL complex subunit 1 like)
- ITGB8 (integrin subunit beta 8)
- NIT2 (nitrilase family member 2)
- TMEM176A (transmembrane protein 176A)
- EVC (EvC ciliary complex subunit 1)
- SPTLC3 (serine palmitoyltransferase long chain base subunit 3)
- TM4SF18 (transmembrane 4 L six family member 18)
- GLYAT (glycine-N-acyltransferase)
- SHMT1 (serine hydroxymethyltransferase 1)
- RCBTB2 (RCC1 and BTB domain containing protein 2)
- UGT2A3 (UDP glucuronosyltransferase family 2 member A3)
- HNF1B (HNF1 homeobox B)
- GLB1L (galactosidase beta 1 like)
- CLIC4 (CLIC family member 4)
- AGBL3 (AGBL carboxypeptidase 3)
- CLCN5 (Cl-/H+ antiporter 5)
- CCDC198 (coiled-coil domain containing 198)
- HOGA1 (4-hydroxy-2-oxoglutarate aldolase 1)
- BICC1 (BicC family RNA binding protein 1)
- PKHD1 (PKHD1 ciliary IPT domain containing fibrocystin/polyductin)
- GALNT14 (polypeptide N-acetylgalactosaminyltransferase 14)
- PDZK1IP1 (PDZK1 interacting protein 1)
- CLTRN (collectrin, amino acid transport regulator)
- TPK1 (thiamin pyrophosphokinase 1)
- SLCO4C1 (solute carrier organic anion transporter family member 4C1)
- BIVM (basic, immunoglobulin-like variable motif containing)
- ITM2B (integral membrane protein 2B)
- TMEM139 (transmembrane protein 139)
- FAHD1 (FAH domain containing oxaloacetate decarboxylase 1)
- SMTNL2 (smoothelin like 2)
- SEC14L6 (SEC14 like lipid binding 6)
- PPP2R3A (protein phosphatase 2 regulatory subunit B''alpha)
- FBXO17 (F-box protein 17)
- SLC22A2 (solute carrier family 22 member 2)
- CRYZ (crystallin zeta)
- GAL3ST1 (galactose-3-O-sulfotransferase 1)
- TRABD2B (TraB domain containing 2B)
- PAPLN (papilin, proteoglycan like sulfated glycoprotein)
- PPFIBP1 (PPFIB scaffold protein 1)
- HOXA4 (homeobox A4)
- POFUT4 (protein O-fucosyltransferase 4)
- GALNT11 (polypeptide N-acetylgalactosaminyltransferase 11)
